Organism: Homo sapiens
Source: Enrichr library PFOCR Pathways 2023
Set type: genes read from a pathway figure of a published paper
Resource: https://pfocr.wikipathways.org/

Genes (9):
- ACLY (ATP citrate lyase)
- FASN (fatty acid synthase)
- HMGCR (3-hydroxy-3-methylglutaryl-CoA reductase)
- IDH1 (isocitrate dehydrogenase (NADP(+)) 1)
- LDHA (lactate dehydrogenase A)
- MAL (mal, T cell differentiation protein (MAL blood group))
- MTOR (mechanistic target of rapamycin kinase)
- MYC (MYC proto-oncogene, bHLH transcription factor)
- PTEN (phosphatase and tensin homolog)

Gene set: PMC3766375 F3
Study: PMC3766375
